Organism: Caenorhabditis elegans
Source: WormEnrichr library GO Molecular Function AutoRIF
Set type: genes linked to the term through PubMed papers that mention both

Genes (32):
apl-1, cam-1, chw-1, cwn-1, cwn-2, daf-12, daf-16, daf-2, daf-6, igdb-2, ins-1, let-23, let-60, lgc-34, lig-4, lin-15A, lin-15B, lin-17, lin-18, lin-3, lin-45, lit-1, moa-1, moa-2, par-5,
plr-1, rnf-1, sem-5, sli-1, snx-1, unc-101, vang-1

Gene list: transmembrane receptor protein kinase activity (GO:0019199)
